# organelle transport along microtubule (GO:0072384)

Organism: Caenorhabditis elegans
Source: WormEnrichr library Coexpression Predicted GO Biological Process 2018
Set type: genes predicted for the term from their co-expression with genes already linked to it

Genes (200):
par-4, cyld-1, marc-6, clh-5, nkb-1, acly-2, nprt-1, psme-4, let-92, vps-35, luc-7L3, cand-1, let-711, ima-3, ife-3, unc-116, taf-6.2, cars-1, sti-1, crml-1, gei-17, ntl-4, sec-31, snf-6, tsg-101,
cct-4, rpn-1, lip-1, mtm-3, rga-4, Y59C2A.2, nhl-2, ikke-1, men-1, usp-5, cgh-1, tars-1, eelo-2, sec-16A.1, atx-2, pab-1, sec-23, mdt-17, unc-60, natc-1, usip-1, hsp-6, ubq-1, ntl-2.2, fkb-6,
odr-8, eef-2, dagl-2, app-1, prmt-1, dhhc-8, pold-1, uba-1, cdc-48.1, ced-3, top-3B, zwl-1, glp-1, cra-1, tlk-1, nos-3, imb-3, mex-1, mre-11, pmr-1, xpd-1, alkb-8, lin-36, tsn-1, Y41D4A.4,
ama-1, ape-1, nxf-1, zif-1, pup-2, vbh-1, cnt-1, F26F2.7, ZK858.6, unc-11, mars-1, ced-7, fbxl-3, puf-3, rps-4, gpa-16, rpn-11, M04F3.5, hpo-11, egl-45, pcf-11, cpb-3, ears-1, sqd-1, C01F1.6,
wars-1, zyg-9, T04A8.7, tbc-14, xpo-3, copd-1, dyci-1, rabx-5, chc-1, pigk-1, pam-1, wee-1.3, copa-1, eif-2A, cept-2, cpb-1, elli-1, cogc-5, cmtr-1, K12D12.5, max-2, copb-1, hsp-1, agef-1, vnut-1,
cdc-48.2, efa-6, cogc-1, gmps-1, ntl-3, pygl-1, hrpk-1, rpn-2, erm-1, aagr-3, ribo-1, dhhc-7, ppk-3, npp-14, vacl-14, wve-1, sqv-5, fzr-1, rpn-5, hsp-90, gla-3, gld-1, npp-10, R06F6.8, Y57A10A.31,
eif-3.B, gfat-1, dab-1, vps-15, ima-2, npp-3, abce-1, sms-1, hrde-1, lin-41, cul-3, T09F3.2, hmp-2, acl-8, ufd-3, mrp-7, ZK524.4, F22G12.4, kin-4, imb-2, gld-3, rme-1, pph-5, tub-2, math-33,
rde-12, npp-9, letm-1, stt-3, eat-6, wip-1, tat-5, cye-1, dnj-25, rml-1, drp-1, slfl-5, skn-1, vep-1, hecd-1, gld-4, copb-2, egl-4, npp-7, pitr-1, paa-1, kars-1, F44E7.4, prg-1, zyg-8
